NUP107 (Homo sapiens): relations recorded in curated interaction databases

NUP107 interacts with AAAS (IntAct/BioGRID) [PMID 26496610]; ACLY (IntAct/BioGRID) [PMID 26496610]; ACTBL2 (BioGRID) [PMID 24927568]; AHCTF1 (IntAct/BioGRID) [PMID 24315095, 24509916, 24927568]; ANAPC2 (BioGRID) [PMID 34079125]; APAF1 (BioGRID) [PMID 25695197]; APC (BioGRID) [PMID 24927568]; ARL4C (BioGRID) [PMID 35844135]; ATG16L1 (BioGRID) [PMID 37689310]; ATP1A1 (BioGRID) [PMID 35681168]; B9D2 (IntAct/BioGRID) [PMID 26638075]; BICD2 (BioGRID) [PMID 35831314]; BIRC3 (BioGRID) [PMID 30948266]; BRCA1 (BioGRID) [PMID 26831064]; C1QBP (BioGRID) [PMID 22939629]; C9orf78 (BioGRID) [PMID 35241646]; CANX (IntAct/BioGRID) [PMID 29568061]; CD1E (BioGRID) [PMID 24927568]; CD274 (BioGRID) [PMID 36376293]; CD70 (IntAct/BioGRID) [PMID 28514442]; CDC34 (BioGRID) [PMID 29564676]; CDC5L (IntAct/BioGRID) [PMID 20467437]; CDK9 (BioGRID) [PMID 26209609]; CENPF (IntAct/BioGRID/HPRD) [PMID 17363900]; CFTR (IntAct) [PMID 36012204].
NUP107 interacts with CIC (BioGRID) [PMID 29844126]; CIT (BioGRID) [PMID 31586073]; CLEC16A (BioGRID) [PMID 36538041]; CLIP1 (BioGRID) [PMID 35271311]; COMTD1 (BioGRID) [PMID 33961781]; CORO1B (BioGRID) [PMID 22939629]; COX8A (BioGRID) [PMID 34079125]; CPSF6 (BioGRID) [PMID 22939629]; CUL3 (IntAct/BioGRID) [PMID 21145461, 35563538]; CUL7 (BioGRID) [PMID 24711643]; DCPS (BioGRID) [PMID 29478914]; DERL1 (BioGRID) [PMID 34079125]; DNAJC1 (BioGRID) [PMID 33957083]; DTX2 (BioGRID) [PMID 35198878]; DUSP13A (BioGRID) [PMID 27880917]; DUSP13B (IntAct/BioGRID) [PMID 27880917]; DYRK1A (IntAct/BioGRID) [PMID 26949739]; DYRK2 (IntAct) [PMID 32707033]; E2F4 (BioGRID) [PMID 35253629]; EED (BioGRID) [PMID 24457600]; EFNA4 (BioGRID) [PMID 33961781]; EGLN3 (BioGRID) [PMID 26972000]; EIF4B (BioGRID) [PMID 22939629]; EIF5A (BioGRID) [PMID 35831314]; EMD (BioGRID) [PMID 34079125].
NUP107 interacts with EZH2 (BioGRID) [PMID 27634302]; EZR (IntAct/BioGRID) [PMID 29568061]; FBXO32 (BioGRID) [PMID 33462405]; FBXW7 (BioGRID) [PMID 33658012]; FKBP8 (BioGRID) [PMID 32877691]; FOXA3 (IntAct/BioGRID) [PMID 25609649]; FOXI2 (IntAct/BioGRID) [PMID 25609649]; FOXK2 (IntAct/BioGRID) [PMID 25609649]; FOXL1 (BioGRID) [PMID 25609649]; FOXP3 (IntAct/BioGRID) [PMID 25609649]; FOXQ1 (IntAct/BioGRID) [PMID 25609649]; GAPDH (IntAct/BioGRID) [PMID 30021884]; GLE1 (IntAct/BioGRID) [PMID 26496610]; GLI3 (IntAct/BioGRID) [PMID 35140242]; H2AZ2 (BioGRID) [PMID 24927568]; H2BC21 (BioGRID) [PMID 35271311]; H4C1 (BioGRID) [PMID 30804502]; H4C11 (BioGRID) [PMID 30804502]; H4C12 (BioGRID) [PMID 30804502]; H4C13 (BioGRID) [PMID 30804502]; H4C14 (BioGRID) [PMID 30804502]; H4C15 (BioGRID) [PMID 30804502]; H4C16 (BioGRID) [PMID 30804502]; H4C2 (BioGRID) [PMID 30804502]; H4C3 (BioGRID) [PMID 30804502].
NUP107 interacts with H4C4 (BioGRID) [PMID 30804502]; H4C5 (BioGRID) [PMID 30804502]; H4C6 (BioGRID) [PMID 30804502]; H4C8 (BioGRID) [PMID 30804502]; H4C9 (BioGRID) [PMID 30804502]; HDAC1 (BioGRID) [PMID 34709266]; HNF4A (BIND) [PMID 14988562]; HSP90AB1 (BioGRID) [PMID 24927568]; IFI16 (BioGRID) [PMID 25693804]; IP6K3 (IntAct/BioGRID) [PMID 26496610]; IPO7 (IntAct/BioGRID) [PMID 26496610]; ITPR2 (IntAct/BioGRID) [PMID 26496610]; KDM1A (BioGRID) [PMID 34709266]; KIF14 (BioGRID) [PMID 31586073]; KPNA4 (IntAct/BioGRID) [PMID 26496610]; KPNB1 (IntAct/BioGRID) [PMID 12894213, 24927568, 26496610]; KRAS (IntAct/BioGRID) [PMID 26496610]; KRT8 (BioGRID) [PMID 34079125]; LGALS9 (BioGRID) [PMID 31995728]; LMBR1L (BioGRID) [PMID 31073040]; LMNA (IntAct/BioGRID) [PMID 29568061, 34079125]; LMNB1 (BioGRID) [PMID 34079125]; LRRC31 (BioGRID) [PMID 33005030]; LRRC59 (BioGRID) [PMID 34079125]; LRRK2 (IntAct) [PMID 24725412, 31046837].
NUP107 interacts with MAPRE1 (BioGRID) [PMID 35271311]; MAU2 (BioGRID) [PMID 31010829]; MEN1 (BioGRID) [PMID 35850772]; MGST3 (IntAct/BioGRID) [PMID 29568061]; MYC (BioGRID) [PMID 29467282]; MYL1 (BioGRID) [PMID 22939629]; NAA40 (BioGRID) [PMID 33916271]; NALCN (BioGRID) [PMID 24927568]; NDC1 (IntAct/BioGRID) [PMID 26496610]; NKX2-1 (BioGRID) [PMID 28192407]; NTRK1 (BioGRID) [PMID 25921289]; NUMA1 (BioGRID) [PMID 35271311]; NUP133 (IntAct/BioGRID/HPRD) [PMID 11564755, 15146057, 17360435, 17363900, 19674973, 20676042 and 12 more]; NUP153 (IntAct/BioGRID/HPRD) [PMID 17363900, 22939629, 24927568, 26344197, 26496610, 35831314]; NUP155 (IntAct/BioGRID) [PMID 24315095, 26496610, 34079125]; NUP160 (IntAct/BioGRID/HPRD) [PMID 11564755, 15146057, 17360435, 20676042, 24315095, 24927568 and 2 more]; NUP188 (IntAct/BioGRID) [PMID 24315095, 26496610]; NUP205 (IntAct/BioGRID) [PMID 24315095, 26496610, 35831314]; NUP210 (IntAct/BioGRID) [PMID 26496610]; NUP214 (IntAct/BioGRID/HPRD) [PMID 9166401, 24927568, 26496610]; NUP35 (IntAct/BioGRID) [PMID 24315095, 26496610, 32344865]; NUP37 (IntAct/BioGRID) [PMID 15146057, 17360435, 20676042, 24315095, 24981860, 26344197 and 2 more]; NUP42 (IntAct/BioGRID) [PMID 26496610]; NUP43 (IntAct/BioGRID) [PMID 15146057, 17360435, 20676042, 24315095, 24927568, 24981860 and 7 more]; NUP50 (IntAct/BioGRID) [PMID 24927568, 26496610, 34079125].
NUP107 interacts with NUP54 (IntAct/BioGRID) [PMID 26496610]; NUP58 (IntAct/BioGRID) [PMID 26496610]; NUP62 (IntAct/BioGRID) [PMID 24315095, 26496610, 35831314]; NUP85 (IntAct/BioGRID) [PMID 15146057, 17360435, 20676042, 24315095, 24927568, 24981860 and 4 more]; NUP88 (IntAct/BioGRID) [PMID 24315095, 26496610, 35831314]; NUP93 (IntAct/BioGRID) [PMID 24315095, 26496610, 35831314]; NUP98 (IntAct/BioGRID/HPRD) [PMID 11564755, 17360435, 20676042, 24927568, 24981860, 26344197 and 3 more]; NUPR1 (BioGRID) [PMID 32780723]; NXF1 (IntAct/BioGRID) [PMID 26496610, 29395067]; NXT1 (IntAct/BioGRID) [PMID 26496610]; OBSL1 (BioGRID) [PMID 24711643]; PDHA1 (IntAct/BioGRID) [PMID 29128334]; PHF21A (BioGRID) [PMID 34709266]; PLEKHA4 (BioGRID) [PMID 31091453]; PLGRKT (IntAct) [PMID 29568061]; PNKD (BioGRID) [PMID 26186194]; PNPT1 (BioGRID) [PMID 22939629]; POM121 (IntAct) [PMID 24315095]; POM121C (IntAct/BioGRID) [PMID 26496610]; PRC1 (BioGRID) [PMID 31586073]; PRKDC (BioGRID) [PMID 24927568]; PSMD1 (BioGRID) [PMID 35831314]; PTPN1 (BioGRID) [PMID 32877691]; PTRH2 (BioGRID) [PMID 29568061]; PYCARD (IntAct/BioGRID) [PMID 24407287].
NUP107 interacts with RAE1 (IntAct/BioGRID) [PMID 26496610, 35831314]; RAF1 (IntAct/BioGRID) [PMID 27173435]; RAN (IntAct/BioGRID) [PMID 26496610, 35271311]; RANBP1 (BioGRID) [PMID 35271311]; RANBP2 (IntAct/BioGRID) [PMID 24315095, 24927568, 26496610, 35831314]; RANGAP1 (IntAct/BioGRID) [PMID 24927568, 26496610]; RCC1 (IntAct/BioGRID) [PMID 26496610]; RCHY1 (BioGRID) [PMID 34091597]; RCOR1 (BioGRID) [PMID 34709266]; RGPD1 (BioGRID) [PMID 33961781]; RGPD2 (BioGRID) [PMID 33961781]; RGPD8 (IntAct/BioGRID) [PMID 26496610]; RHOT2 (BioGRID) [PMID 32877691]; RNF4 (BioGRID) [PMID 29180619]; RNF43 (BioGRID) [PMID 34702444, 35676246]; RPN1 (BioGRID) [PMID 34079125]; RPUSD3 (IntAct/BioGRID) [PMID 26496610]; RRP1B (BioGRID) [PMID 24927568]; SEC13 (IntAct/BioGRID) [PMID 15146057, 17360435, 20676042, 24315095, 24981860, 26186194 and 5 more]; SEC61A1 (IntAct/BioGRID) [PMID 26496610]; SEC61B (BioGRID) [PMID 34079125]; SEH1L (IntAct/BioGRID) [PMID 15146057, 17360435, 20676042, 24315095, 24927568, 26496610 and 1 more]; SENP1 (BioGRID) [PMID 24927568]; SENP2 (IntAct/BioGRID) [PMID 24927568, 26496610]; SIGLECL1 (IntAct/BioGRID) [PMID 28514442, 33961781].
NUP107 interacts with SIRT6 (BioGRID) [PMID 34244565]; SIRT7 (BioGRID) [PMID 22586326]; SLC16A11 (IntAct) [PMID 28666119]; SLC25A46 (BioGRID) [PMID 32877691]; SLFN11 (BioGRID) [PMID 33536335]; SMPD4 (IntAct/BioGRID) [PMID 26496610]; SNCA (BioGRID) [PMID 36634849]; SPAG9 (BioGRID) [PMID 35831314]; SPAST (IntAct/BioGRID) [PMID 28514442, 33961781]; STIM1 (BioGRID) [PMID 34079125]; STIP1 (BioGRID) [PMID 33239621]; SUMO1 (IntAct/BioGRID) [PMID 26496610]; SUMO2 (BioGRID) [PMID 32786267]; SUZ12 (BioGRID) [PMID 24457600]; SYNE1 (BioGRID) [PMID 24927568]; SYNE2 (BioGRID) [PMID 24927568]; SYNE3 (BioGRID) [PMID 34079125]; TGFB1 (BioGRID) [PMID 27684187]; TIPARP (BioGRID) [PMID 35439318]; TLE3 (BioGRID) [PMID 37689310]; TMEM209 (IntAct/BioGRID) [PMID 26496610]; TMEM214 (IntAct/BioGRID) [PMID 26496610]; TMPO (BioGRID) [PMID 34079125]; TOMM20 (IntAct/BioGRID) [PMID 29568061]; TP53BP1 (BioGRID) [PMID 22939629].
NUP107 interacts with TPR (IntAct/BioGRID) [PMID 12802065, 24927568, 26344197, 26496610, 35831314]; TRIM25 (BioGRID) [PMID 29117863]; TRIM66 (BioGRID) [PMID 31753913]; TRIM67 (BioGRID) [PMID 36215168]; UBE2I (IntAct/BioGRID) [PMID 26496610]; UXS1 (IntAct/BioGRID) [PMID 28514442, 33961781]; VCP (BioGRID) [PMID 23383273]; VIRMA (BioGRID) [PMID 29507755]; VPS33A (BioGRID) [PMID 29778605]; WDR1 (IntAct/BioGRID) [PMID 26496610]; WDR5 (BioGRID) [PMID 37689310]; WRNIP1 (BioGRID) [PMID 20676042]; XPO1 (BioGRID) [PMID 24927568, 35271311]; XPO7 (BioGRID) [PMID 35831314]; XPOT (BioGRID) [PMID 35831314]; ZNF746 (BioGRID) [PMID 25315684]; ZRANB1 (BioGRID) [PMID 35944360].
NUP107 is in a complex with AAAS (IntAct) [PMID 12791264, 14681455, 23090414, 24315095, 26416747, 27016207 and 3 more]; AHCTF1 (IntAct) [PMID 12791264, 14681455, 23090414, 24315095, 26416747, 27016207 and 3 more]; GLE1 (IntAct) [PMID 12791264, 14681455, 23090414, 24315095, 26416747, 27016207 and 3 more]; NDC1 (IntAct) [PMID 12791264, 14681455, 23090414, 24315095, 26416747, 27016207 and 3 more]; NUP133 (IntAct/CORUM) [PMID 11564755, 12791264, 14681455, 15146057, 23090414, 24315095 and 5 more]; NUP153 (IntAct) [PMID 12791264, 14681455, 23090414, 24315095, 26416747, 27016207 and 3 more]; NUP155 (IntAct) [PMID 12791264, 14681455, 23090414, 24315095, 26416747, 27016207 and 3 more]; NUP160 (IntAct/CORUM) [PMID 11564755, 12791264, 14681455, 15146057, 23090414, 24315095 and 5 more]; NUP188 (IntAct) [PMID 12791264, 14681455, 23090414, 24315095, 26416747, 27016207 and 3 more]; NUP205 (IntAct) [PMID 12791264, 14681455, 23090414, 24315095, 26416747, 27016207 and 3 more]; NUP210 (IntAct) [PMID 12791264, 14681455, 23090414, 24315095, 26416747, 27016207 and 3 more]; NUP214 (IntAct) [PMID 12791264, 14681455, 23090414, 24315095, 26416747, 27016207 and 3 more]; NUP35 (IntAct) [PMID 12791264, 14681455, 23090414, 24315095, 26416747, 27016207 and 3 more]; NUP37 (IntAct/CORUM) [PMID 12791264, 14681455, 15146057, 23090414, 24315095, 26416747 and 4 more]; NUP42 (IntAct) [PMID 12791264, 14681455, 23090414, 24315095, 26416747, 27016207 and 3 more]; NUP43 (IntAct/CORUM) [PMID 12791264, 14681455, 15146057, 23090414, 24315095, 26416747 and 4 more]; NUP50 (IntAct) [PMID 12791264, 14681455, 23090414, 24315095, 26416747, 27016207 and 3 more]; NUP54 (IntAct) [PMID 12791264, 14681455, 23090414, 24315095, 26416747, 27016207 and 3 more]; NUP58 (IntAct) [PMID 12791264, 14681455, 23090414, 24315095, 26416747, 27016207 and 3 more]; NUP62 (IntAct) [PMID 12791264, 14681455, 23090414, 24315095, 26416747, 27016207 and 3 more]; NUP85 (IntAct/CORUM) [PMID 12791264, 14681455, 15146057, 23090414, 24315095, 26416747 and 4 more]; NUP88 (IntAct) [PMID 12791264, 14681455, 23090414, 24315095, 26416747, 27016207 and 3 more]; NUP93 (IntAct) [PMID 12791264, 14681455, 23090414, 24315095, 26416747, 27016207 and 3 more]; NUP98 (CORUM) [PMID 11564755, 15146057]; POM121 (IntAct) [PMID 12791264, 14681455, 23090414, 24315095, 26416747, 27016207 and 3 more].
NUP107 is in a complex with RAE1 (IntAct) [PMID 12791264, 14681455, 23090414, 24315095, 26416747, 27016207 and 3 more]; RANBP2 (IntAct) [PMID 12791264, 14681455, 23090414, 24315095, 26416747, 27016207 and 3 more]; SEC13 (IntAct/CORUM) [PMID 12791264, 14681455, 15146057, 23090414, 24315095, 26416747 and 4 more]; SEH1L (IntAct/CORUM) [PMID 12791264, 14681455, 15146057, 23090414, 24315095, 26416747 and 4 more]; TPR (IntAct) [PMID 12791264, 14681455, 23090414, 24315095, 26416747, 27016207 and 3 more].